Organism: Homo sapiens
Source: miEAA, NPInter precursor

microRNAs (1):
- hsa-mir-1301

microRNA set: ATP5J
